# combined oxidative phosphorylation deficiency 32

Organism: Drosophila melanogaster
Source: Alliance of Genome Resources disease annotations
Evidence codes: IEA electronic annotation

A combined oxidative phosphorylation deficiency characterized by onset in infancy of delayed psychomotor development and developmental regression that has material basis in homozygous or compound heterozygous mutation in the MRPS34 gene on chromosome 16p13.3.

Associated genes (1):
- mRpS34 (mitochondrial ribosomal protein S34): implicated via orthology, IEA based on MRPS34 (Hsa)

Identifier: DOID:0111492
Synonyms: COXPD32; MRPS34-RELATED CONDITION
Parent terms: is a autosomal recessive disease; is a combined oxidative phosphorylation deficiency
